Organism: Candida albicans SC5314
Source: Gene Ontology annotations
Aspect: cellular component
Evidence codes: IBA biological aspect of ancestor; IDA direct assay; IEA electronic annotation

Genes annotated directly (1):
- TUB2 (beta-1 tubulin): located in, IDA PMID:16215177; IEA

Genes annotated directly: located in, IEA (4):
CST20 TUB1 SPC34 SPC19

Genes annotated directly: is active in, IBA (4):
- CAALFM_C107360WA (uncharacterized protein)
- DAD1 (Dad1p)
- IPL1 (aurora kinase)
- KIP1 (Kip1p)

Further genes annotated to more specific terms (7):
- CAALFM_C111250WA (microtubule-binding protein)
- CAALFM_C307770CA (uncharacterized protein)
- DAM1 (Dam1p)
- KAR3 (Kar3p)
- KIP3 (tubulin-dependent ATPase)
- MAD2
- STU2

GO term: spindle microtubule
Any microtubule that is part of a mitotic or meiotic spindle; anchored at one spindle pole.
Identifier: GO:0005876
Parent terms: is a microtubule; part of spindle
Child terms with annotated genes: astral microtubule (4); polar microtubule (2); kinetochore microtubule (1); mitotic spindle microtubule (5)
